PMC6081411-41598 2018 29992 MOESM5 ESM.xlsx-up 3-Unnamed 1
Homo sapiens, Enrichr library Rummagene signatures

Study: PMC6081411
Set type: gene sets mined from supplementary tables of open-access papers
Resource: https://rummagene.com/

Labelled up (291):
SLC16A10, HOXA3, SLC14A1, CENPV, FGFR2, MSTN, NARS2, KCNN4, FAM117B, MATN1, DRD2, GNG4, HMGCLL1, KCNMB2, ELAVL3, STK32A, KCNN1, WNT8B, TMEM108, NWD2, SEMA6C, KRT33A, LY6H, ATRNL1, GYS2,
HIF3A, ATOH7, DHRS13, NALCN, AIPL1, EHF, CCDC3, POU3F3, NEUROG2, GPC2, CFAP65, SMTNL2, CMTM5, ZG16B, ATCAY, CXXC4, GALNT13, BCL2, RELN, ELOVL2, MPO, ABCG5, ETV4, BRINP2, TMEM52B,
CFAP91, B3GAT2, CAVIN4, MSI1, EPHA7, TEX14, NPFFR1, FOLH1, FOXI1, FAM181B, SH3GL2, MANSC1, TMSB15A, KCNIP1, OXGR1, SLAIN1, PLA2G1B, SYCP2L, SLC5A11, ETV5, KIAA1549, QSOX1, ARHGEF33, ZNF121, MSANTD3-TMEFF1,
ESPNL, RBP1, PSTK, EPHB1, CNDP1, ENO2, NRAP, KCTD14, POU2F3, CNIH2, GFRA2, MELTF, KIF5A, USP44, PRB2, MOK, BEND4, TERT, SBK1, DPYSL5, POU3F2, POMC, HMX2, FAM81A, PPP1R1A,
PRR36, TAGLN3, SNX22, KIRREL3, TEX101, LMO3, ALDOB, ALKAL2, LIX1, OTP, SCRT2, RFLNA, MPPED2, CTNNA3, ITGA7, SUSD4, STUM, NTRK3, ANO2, CACNA1B, A3GALT2, TMEM151B, DRAXIN, CHRM3, PCSK2,
COCH, TAC3, ALK, IMPG1, PEX5L, POU2AF3, GPM6A, PRB4, SCG3, LRTM2, TLE2, HRK, SLC12A2, METTL21C, SV2B, SLC6A20, PLP1, ITGA9, GNG7, EDAR, MLC1, MAST1, MC4R, TMX4, TRIM9,
UBE2U, LRTM3, ADGRG2, UNC80, ZFR2, ADAMTS3, MTMR7, STAG3, LRRIQ1, ST18, SH3GL3, NRCAM, LRRN1, SMR3B, AVPR1B, DAPL1, TMEM100, DNAJC5G, MYB, SLC35F3, ETV6, DMRT3, OTX1, GFRA3, DLX2,
ENTPD2, FSD1, ADGRB3, PNMA8A, CHRNE, NRTN, NOL4, RNF152, GRK1, TRAF4, NTF3, LAMA1, PRH2, ZBTB8B, TMEM35A, APOBEC1, PRH1, IQSEC3, ZCCHC18, PAK1, MOV10L1, BRME1, TMEM132E, FAM3D, ADD2,
GAREM2, CLDN6, STEAP1, FNDC5, INA, AQP2, KCNK2, RND2, CYYR1, UBL4B, DPP6, ATP6V1G2, DYNC1I1, PRB3, PACSIN1, ANKRD45, SOX5, DRD5, CDH2, SULT1C3, PRB1, AQP6, LRP6, SLCO5A1, GAB2,
BARHL2, ALX3, GAL3ST3, SULT1C4, PRSS50, RGS7BP, GLP1R, FZD7, STEAP1B, FOLH1B, MTUS2, RSF1, ITGA10, TUBB4A, QRICH2, ZCCHC12, BPIFB3, ERMN, KIT, RYR2, TMEFF1, DNAJB13, FOXN4, INPP5F, OTOGL,
PDIA2, AMER2, PIRT, POU6F2, MLLT11, ID4, SLC4A10, ADAMTS19, COL9A1, GFI1B, OR7A17, EPHX4, HFM1, CRIP3, VRTN, POLR2F, FKBP6, PTH2R, DOK7, CADM1, FGF9, KLHL23, GAB4, UBE2QL1, OR7A10,
GMPR, HRH3, LEFTY1, RAB9B, PPM1E, VSTM5, SLC35F1, AQP5, BCL11A, ITGA6, MYT1, ATP4B, SMR3A, TMEM200C, NRG3, MC5R
